Organism: Mus musculus
Source: miEAA, miRTarBase mature

microRNAs (1):
- mmu-miR-17-5p

microRNA set: Mrc1
